PMC3117856__F3
Homo sapiens, Harmonizome dataset PFOCR Pathway Figure Associations 2023

MAPK signaling pathway (Pathway Figure Optical Character Recognition, )

Study: PMC3117856
Link: https://pfocr.wikipathways.org/figures/PMC3117856__F3.html
Set type: pathway

Genes (12):
- CRKL (CRK like proto-oncogene, adaptor protein)
- ECSIT (ECSIT signaling integrator)
- EGF (epidermal growth factor)
- ELK1 (ETS transcription factor ELK1)
- FAS (Fas cell surface death receptor)
- FGR (FGR proto-oncogene, Src family tyrosine kinase)
- FLNA (filamin A)
- FOS (Fos proto-oncogene, AP-1 transcription factor subunit)
- GCK (glucokinase)
- MAX (MYC associated transcriptional regulator X)
- MPI (mannose phosphate isomerase)
- NGF (nerve growth factor)
